Organism: Rattus norvegicus
Source: miEAA, miRWalk GO mature

microRNAs (1):
rno-miR-26a-5p

microRNA set: GO0002162 dystroglycan binding
